cystathionine gamma-lyase activity
Rattus norvegicus, Gene Ontology annotations

Catalysis of the reaction: L-cystathionine + H2O = 2-oxobutanoate + L-cysteine + NH4+.

Identifier: GO:0004123
Parent terms: is a carbon-sulfur lyase activity
Aspect: molecular function
Evidence codes: IBA biological aspect of ancestor; IEA electronic annotation; ISO sequence orthology; ISS sequence or structural similarity

Genes annotated directly (1):
- Cth (cystathionine gamma-lyase): enables, ISS; IBA; IEA; ISO
